Organism: Homo sapiens
Source: Harmonizome dataset HMDB Metabolites of Enzymes
Set type: metabolite
Association: protein-metabolite associations by manual literature curation
Measurement: association by literature curation

Genes (34):
- APOA1 (apolipoprotein A1)
- APOA4 (apolipoprotein A4)
- APOA5 (apolipoprotein A5)
- APOB (apolipoprotein B)
- APOC3 (apolipoprotein C3)
- APOE (apolipoprotein E)
- CD36 (CD36 molecule (CD36 blood group))
- CEL (carboxyl ester lipase)
- CES1 (carboxylesterase 1)
- CETP (cholesteryl ester transfer protein)
- CPT1A (carnitine palmitoyltransferase 1A)
- CPT1B (carnitine palmitoyltransferase 1B)
- CPT2 (carnitine palmitoyltransferase 2)
- DGAT1 (diacylglycerol O-acyltransferase 1)
- DGAT2 (diacylglycerol O-acyltransferase 2)
- LIPA (lipase A, lysosomal acid type)
- LIPC (lipase C, hepatic type)
- LIPE (lipase E, hormone sensitive type)
- LIPF (lipase F, gastric type)
- LIPG (lipase G, endothelial type)
- LPL (lipoprotein lipase)
- MGLL (monoglyceride lipase)
- MOGAT1 (monoacylglycerol O-acyltransferase 1)
- MOGAT2 (monoacylglycerol O-acyltransferase 2)
- MOGAT3 (monoacylglycerol O-acyltransferase 3)
- MTTP (microsomal triglyceride transfer protein)
- P4HB (prolyl 4-hydroxylase subunit beta)
- PLB1 (phospholipase B1)
- PNLIP (pancreatic lipase)
- PNLIPRP1 (pancreatic lipase related protein 1)
- PNLIPRP2 (pancreatic lipase related protein 2 (gene/pseudogene))
- PNPLA3 (patatin like domain 3, 1-acylglycerol-3-phosphate O-acyltransferase)
- PNPLA4 (patatin like domain 4, phospholipase and triacylglycerol lipase)
- SLC27A1 (solute carrier family 27 member 1)

Gene list: TG(22:4(7Z,10Z,13Z,16Z)/14:1(9Z)/22:5(4Z,7Z,10Z,13Z,16Z))
Link: http://www.hmdb.ca/metabolites/HMDB54704
